NANOG 16518401 ChIP-PET MESCs Mouse
Mus musculus, Enrichr library ChEA 2022

Study: PMID:16518401
Set type: target genes near binding peaks of a transcription factor in ChIP experiments
Resource: https://maayanlab.cloud/chea3/

Genes (1657):
Mllt6, Nfib, Fus, Fosb, Kctd9, Ap3m1, Abcg8, Osbpl6, Gspt1, Idh2, Foxc1, Cacna2d3, Myoz3, Syt9, Eif4e3, Cops5, Lrpprc, Cox10, Anapc10, Fem1a, Psip1, Timeless, Pus1, Zfp1, Boc,
Nedd4, Fbxl8, Xrcc2, Fpgs, Cnot2, Fgr, Rbms3, Nup205, Phf10, B4galt6, Zfp42, Prkar2a, Sema6d, Grsf1, Derl1, Pot1a, Celsr2, Aco1, Pphln1, Kifc3, Bmpr1a, Nme4, Fmr1nb, Pgd, Rhobtb3,
Prdx1, Scg2, Cct8, Rfx4, Lrig1, Plagl1, Ryr2, Pax1, Sncg, Gsta2, Hal, Kcnk1, Abi2, Trps1, Fbxw4, Cdc42ep4, Rabep1, Gabrp, Il7, Myo10, Ifna13, Adam23, Tubb6, Bcas3, Ptch1,
Bcl2l10, Cul3, Phf21a, Mmp20, Cd79a, Nodal, Zc3hav1, Stk31, Ms4a5, Spock1, Sdc4, Tom1, Tfdp2, Epb41l1, Btg1, Batf, Fgf18, Abcd4, Inhba, Plxnc1, Ms4a7, Sall3, Gclc, Nmur1, Sos1,
Cntn2, Efemp2, Syt13, Kif14, Map2k3, Sec63, Plekhh2, Prpf18, Srgap3, Rph3al, Slc27a4, Hivep2, Ptch2, Ehmt1, Scn3a, Hsd17b3, Ate1, Mppe1, Acyp2, Sfmbt2, Rin1, Lars2, Klhl8, Plaur, Cacna2d2,
Wasf2, Dmrta1, Actr2, Apoh, Csrp1, Cidea, Rnf138, Eya2, Mcph1, Ppih, Trim24, Ralgps2, Rdh10, Zic5, Tln2, Cnih2, Gnao1, Topors, Hexb, Psmd12, Ubqln4, Csnk2a1, F11r, L3mbtl3, Hk2,
Hibadh, SIGLEC5, Pde4d, Grap2, Ubr1, Mcf2, Mrpl47, Ubb, Fnta, Spire1, Tlr3, Casc3, Cldn9, Rb1, Rif1, Tcea3, Ext1, Pecr, Trap1, Rnf135, Smyd1, Tbc1d16, Apof, Rpl18a, Gsr,
Oat, Mustn1, Nup93, Prpf39, Lta, Tbl2, Mpdu1, Pknox2, Gabbr1, Ankrd10, Frmd4b, Sparc, Frmd4a, Lactb, Trim35, Chst3, Fnbp1, Chic1, Aoah, Klc2, Steap2, Chl1, Vti1a, Sema3e, Itgb5,
Spp1, Polr3b, Plcd3, Peg10, B4galt1, Pip5k1a, Syngr1, Plekhb1, Arhgap8, Myo1b, Ruvbl1, Arih2, Herc1, Cox4i2, Cdca3, Eomes, Hspa8, Arhgap15, Gprin1, Dlgap3, Zdhhc6, Phc1, Cab39l, Letmd1, Lmx1b,
Spen, Zhx2, Bbs2, Pkp4, Dvl3, Mcm3, Rpn2, C1d, Fgfr2, Parp8, Spata16, Ndufs4, Cxadr, Trim45, Fyn, Rpusd4, Prep, Katnb1, Epb41l4a, Cdyl2, Prf1, Tnfsf13, Ddc, Nudt9, Unc5c,
Pank3, Parp14, Grin2a, E2f5, Spred2, Ebp, Manbal, Khdrbs1, Gpr37l1, Nagk, Ftsj1, Stat2, Dock2, Impa1, Gng2, Glis3, Skp2, Mthfd1, Usp5, Cga, Pdgfc, Fgf20, Bfar, Apex1, Hap1, Ntn1,
Arl3, Umps, Elovl6, Atad1, Pole4, Slc35d3, Hnmt, Shprh, Iqgap1, Gart, Gabrg1, Dst, Negr1, Mrps2, Pik3cb, Rpp30, Fbxo36, Pop1, Btbd9, Mrpl9, Jam2, Fut9, Ppp1r15b, Bach2, Phf3,
Irf1, Rad51c, Spock2, Tpm1, Arfrp1, Dhx9, Sox13, Tnp1, Tnk2, Msrb2, Pcsk1n, Purg, Tmprss13, Itih5, Supt6, En2, Gria4, Csmd3, Srp9, Adk, Slco2a1, Ulk1, Gad2, Cpe, Utrn,
Cyld, Mtmr9, Pard6g, Rpe, Plekha6, Stard6, Mov10, Fbxo22, Bmpr1b, Foxp4, Pccb, Abhd2, Chst1, Shox2, Astn2, Rab37, Abca7, Vcl, Socs2, Wnt3, Zic4, Pla2g2f, Atoh7, Cpsf6, Cd2bp2,
Hspa4, Slc26a7, Ptprg, Mif, Igf2bp1, Pnpt1, Mras, Slc22a12, Crygs, Mrps12, Slc35b4, Pcdh8, Hmgb3, Slc23a2, Nfat5, Hyal2, Kcnma1, Suclg2, Cd80, Tpm4, Antxr2, Tmsb4x, Slc25a20, Prkg1, Ranbp2,
Lyzl1, Dido1, Pafah1b1, Slc20a1, Itpr1, Rbbp5, Sdk2, Dkk1, Lats2, Cul7, Kcnd1, Myl9, Smad7, Cadps2, Klf6, Anxa5, Adh7, Adam29, Camk1d, Adamts7, Zfp57, F2rl1, Ndfip1, Chaf1b, Ap3b1,
Pim1, Akr1d1, Donson, Ifnar1, Hmox2, Pelo, Lrrtm4, Ifng, Ncoa3, Lcmt1, Scmh1, Eps8, Slc6a1, Map3k7, Pigb, Scamp1, Scgb3a1, Atp1b1, Gdf3, Slc20a2, Msgn1, Sox12, Syk, Oxa1l, Nab2,
Klhl6, Tubgcp2, Abcb6, Npnt, Fbxo4, Nlgn3, Znrf1, Rfng, Nup50, Mbtps2, Chrna9, Bnc2, Lrrfip1, Kif1b, Ngly1, Wdr20, Cpxm2, Fbxo3, Pla1a, Rchy1, Cog1, Pex7, Slc7a7, Clnk, Trim2,
Ly75, Ankrd1, Rpl11, Chat, Bcr, Arid5b, Rax, Rragc, Prpf8, Snapc3, Kcnk5, Gpc3, Lamc2, Gdap1, Slc7a8, Npepps, Edn1, Klf5, Pgrmc2, Itgb6, Setmar, Bdnf, Actn1, Ms4a10, Zbed4,
Timp4, Ccr9, Pcdh7, Lst1, Dok5, Syt1, Rab20, Acvr1b, Ttl, Igfbp5, Pxmp2, Zmat4, Dock9, Myo3a, Dgke, Ptges, Edaradd, Xrn2, Pla2g10, Abcb10, Tank, Eif4ebp1, Itm2b, Rcor2, Upp1,
Pitrm1, Tbc1d1, Xbp1, Fkbp3, Dpysl4, Arhgef2, Acp1, Rb1cc1, Fbxl3, Mta3, Xpnpep2, Vps41, Eif4g3, Lasp1, Mrpl15, Sdf2, Cda, Ank3, Golga5, Kng1, Lrp1b, Rbm22, Stk16, Eed, B4galt5,
Smad6, Ghrh, Xpa, Chrnb4, Gsk3b, Mllt3, Pura, Rhcg, Rab1b, Ezh1, Mbip, Etnk1, Cdh3, Dctn4, Casp8, Lefty2, Fgd4, Rps6ka1, Sox2, Otx2, Mobp, Nfatc4, Traf3ip2, Atp9a, Pawr,
Ctsd, Ptprf, Mpv17l, Cd86, Cpne5, Rhot1, Adar, Pex6, Fbxo34, Cdca2, Cd68, Rnf149, Kctd16, Sestd1, Adnp, Itga9, Ogt, Itpka, Mgat3, Tox, Chd2, Stk32c, Xrcc1, Ifitm3, Auts2,
Prdm5, Gtf3a, Hps3, Tcea1, Slc25a26, Utf1, Taf5l, Tbca, Fadd, Glo1, Cry1, Ube2g2, Mc3r, Kras, Smarca2, Hsdl2, Apobec1, Ireb2, Stk38, Dstn, Foxd3, Tbx3, Arc, Myc, Nol3, Impa2, Hcfc1r1,
Tkt, Trib2, Zfr, Rhpn2, Cmas, Ctsf, Rai14, Podxl, Tnks, Eya1, Gfm1, Pappa, Mbtps1, Fbln5, Gngt2, Fbxo17, Akap12, Esrrb, Kcns3, Mybph, Prss8, Spam1, Ust, Psmc2, Cdc37,
Mmp11, Fzd5, Ttpa, Dtx3l, Tmprss11d, Zfyve27, Zfp64, Chga, Ppard, Ranbp17, Pde1c, Timm17b, Cyp7b1, Pde6d, Cbx7, Otor, Nfatc2ip, Antxr1, Uhrf2, Rala, Pacrg, Arhgef3, Arpp19, Pqbp1, Pah,
Tcf19, Eif2b5, Rrm1, Pten, Ddx27, Aldh1a2, Dsc1, Rcn1, Sec61g, Alk, Slc6a9, Ckap4, Col16a1, Bnip3, Gfra1, Scrn3, Pcdhga1, Manba, Synpo, Pros1, Dlgap4, Gnas, Ubtf, Fzd8, Eif5b, Arid3b,
Pde9a, Nanog, Pygl, Mbd2, Cp, Camk2b, Ccnc, Cnot6, Gpr84, Bcl2l1, Plcl2, Tnfaip6, Chst7, Stra6, Rhof, Nmur2, Tcf4, Hs6st1, Fkbp5, Cadps, Rps21, B3gnt7, Slc37a1, Casq2, Smarca5,
Rfc4, Sftpd, Lrig3, Mapk6, Hectd2, Ndufaf1, Abcd2, Abcg4, Efhc1, Trip12, Clock, Dusp16, Alas1, Rhoa, Lax1, Sertad2, Dpp6, Ntan1, Nme5, Myt1l, Grin2b, Basp1, Efnb1, Dnm2, Nr0b1,
Rps6kl1, Rab12, Msh2, Map3k5, Chst10, Ppp2r5c, Rpl36, Pigv, Gldc, Mtdh, Grik2, Col4a6, Csnk1e, Nck2, Ascc2, Nkx6-1, Pml, Map4k3, Nono, Hgf, Ptgs1, Cib1, Grm1, Gpr88, Nrxn1,
Med31, Lmnb1, Klhl13, Fgd2, Ache, Ak5, Lhcgr, Cdadc1, Clybl, Gpc4, Tiam2, Atp6v1g3, Gsc, Zic3, Dmrt1, Cyyr1, Ndufa8, Gbp2, Syt8, Hs6st2, Nmt1, Nsf, Tial1, Nfkbia, Amacr,
Riok1, Pecam1, Afg3l2, Son, Slc35a2, Tdrd3, Uchl1, Hoxa1, Gast, Satb2, Pigk, Lin7c, Pms1, Rad18, Abi1, Ebf1, Hck, Kpnb1, Col4a2, Rit2, Ppm1d, Commd7, Nxn, Rttn, Sh2d3c,
Pcmt1, Sncb, Hexa, Ppp2r5d, Rab11fip4, Csmd1, Usp27x, Phospho1, Rap1b, Wnt8a, Gss, Tlr8, Akap9, Npm1, Nmnat2, Bcat1, Paqr4, Tcf12, Rassf1, Fmnl1, Slit3, Dnmt3b, Calm2, Chchd5, Gata3,
Sstr3, Klf4, Ppp2r2d, Tmem40, Gpx1, Gja4, Abcc9, Stac, Eif2ak3, Btd, Cstf1, Esr2, Tnfrsf19, Pdlim1, Lamb3, Kbtbd3, Oas3, Cd83, Rabgap1l, Mrpl2, Bace2, Map3k1, Rab27a, Prkag2, Lrrc2,
Ncor1, Itih4, Fads2, Notch2, Grb2, Plekhh1, Hyal3, Tnfrsf12a, Kcnj9, Sema4b, Ildr1, Thra, Fgf4, Trpc5, Porcn, Serping1, Dpyd, Hs3st3b1, Card14, Bckdk, Prkcq, Pbx3, Mnat1, Mapre2, Slc35f3,
Grb10, Tex14, Scml4, Tex19.1, Ak4, Rybp, Bcl7a, Col3a1, Pnp, Ythdf2, Ets2, Myh6, Cngb3, Mtmr3, Ap1s3, Fgd1, Nrxn2, Upp2, Atp6v1g2, Tbl1xr1, Gjb3, Epha7, Adamts10, Echdc2, Amfr,
Oprd1, Coil, Cd164, Ube2v1, Rnase10, Cryz, Cstf3, Mrps31, Ldhd, Gjb1, Rpe65, Tfrc, Ripk3, Tnfsf4, Ube2g1, Map3k8, Ssna1, Ppp1r11, Etv5, Hpd, Flt4, Dpys, Tmem45a, Acad9, Fzd2,
Trpc6, Foxn4, Fignl1, Aebp2, Ropn1, Mrpl52, Foxo1, Dpp3, Ptprt, Pcbd2, Smarcad1, Kif18a, Pon2, Fndc3b, Pmf1, Sox15, Ndor1, Brms1, Ifitm5, Pfdn1, Pld1, Hells, Apbb2, Lrrc1, Epha4,
Xpnpep1, Klf7, Unc5d, Lgals8, Slc29a2, Sqle, Cripto, Map4k1, Bag3, Rab28, Polr3k, Mt4, Klhdc3, Dcbld1, Vps11, Stx1a, Pttg1ip, Commd4, Mapkap1, Helz, Ube2h, Cwf19l2, Rbbp7, Neil1, Pja1,
Rbpms, Aif1, Malt1, Gprc5b, Pla2g2c, Polr2i, Prkcd, Zbtb20, Sipa1l1, Trim8, Gem, Kctd2, Gip, Chordc1, Rest, Ppm1a, Sp9, Cap2, Fgfbp1, Rabep2, Rnf125, Tcf3, Actl6a, Pik3cg, Spic,
Il6st, Derl3, Sin3a, Rufy1, Plp1, Rpl8, Kynu, Ankrd17, Ikbke, Cstb, Krtap13-1, Ror1, Ror2, Rora, Cxcl12, Oc90, Ptpn13, Cpm, Cox4i1, Hyal1, Tgif2, Zfp36l1, Pdzrn3, Tle1, Zfp37, Arhgef18, Igsf8,
Oma1, Ccl27a, Crygd, Mkrn1, Otp, Eif4a2, Bmper, Chd1, Hpgd, Ncoa2, Enc1, Syn3, Myh9, Zfand1, Gpd2, Ugt2a1, Ssr2, Sufu, Osm, Fkbp4, Slc6a6, Ephb1, Actr1a, Cel, Plekha5,
Atf7ip2, Hoxb1, Cdc25a, Nrf1, Cdh5, Adcyap1, Gpc6, Slco5a1, Raf1, Tmem38a, Ppp4r1, Praf2, Dnajc7, Ptgdr, Trim9, Phactr1, Kcnb1, Ada, Brd1, Cth, Sox6, Pkd1l2, Sgce, Fmr1, Foxp1,
Tbx18, Lrrn2, Lyplal1, Prdm1, Smarcal1, Cdh22, Sacs, Wdr17, Sntg1, Ube2l6, Zmynd10, Six1, Ppp1r9a, Nucleolin, Cfl1, Ptn, Ifitm2, Dpagt1, Cldn4, Fgf14, Sfxn2, Ppp1r1a, Nf1, Ltb, Slc35f5,
Cst9, Nedd4l, Fbxo15, Ndufb5, Adora2b, Slc16a9, Barx2, Mea1, Trim25, Xdh, Optn, Pacs1, Ar, Adcy8, Acadl, Gnai2, Kcnj16, Mt3, Tpx2, Chrd, Igf1, Rtn4, Wdr12, Mdm4, Gja1,
Cul5, Mamdc2, Fgf5, Enah, Zfp91, Zdhhc23, Oxr1, Tlr4, Arhgap10, Rgs12, Pabpc4, Plekhg3, Slc2a2, Usp28, Gns, Morf4l1, Avpi1, Elmo1, Aurka, Cdyl, Rac2, Cntn3, Pdlim3, Dnase1, Gstt2,
Atp11b, Man2c1, Ttbk1, Uck2, Igfbpl1, Exosc3, Commd10, Kremen2, Atp6v0a4, Eea1, B3gnt6, Actr8, Mbl2, Slc25a28, F11, Cd38, Ube2a, Tiparp, Lypla1, Pola1, Eno1, Nfkb1, Mdm2, Sall1, Slc4a10,
Ptprn2, Thbs2, Pcdha11, Zgpat, Mtf2, Veph1, Sat1, Cd8b1, Ppp2r2b, Slc35f1, Galnt1, Grina, Decr2, Rpap1, Dock4, Zcchc10, Slc25a13, Sumo3, Arid1a, Aqr, Tnni1, Atp8a2, Capns1, Socs3, Rtel1,
Pde1b, Ddr2, Tbx5, Osbpl9, Npas3, Epc1, Aspa, Myo1f, Commd5, Aqp8, Nefl, Nox3, Hsdl1, Dlgap2, Tuft1, Doc2b, Wdfy3, Trpm3, Tpd52, Dtnb, Smad5, Qtrt1, Tspyl1, Nt5e, Plekhf2,
Slc25a5, Poli, Gnmt, Myb, Kcna3, Vpreb3, Slc24a2, Zcchc9, Aldh1b1, Chic2, Cfdp1, Tesk2, Eya4, Plekha7, Dppa5a, Ahi1, Rims2, Spesp1, Nrxn3, Mark2, Golga4, Ankfy1, Ran, Mme, Lpp,
Adam19, Pik3c2a, Suz12, Stx16, Limk2, Gbx2, Ptger2, Pou5f1, Ext2, Loxl1, Rbm4, Msx2, Rph3a, Cds1, Sfrp2, Golga3, Fgf3, Chek2, Canx, Sec14l1, Pgm1, Eya3, Smoc2, Cst3, Asns,
Rps23, Lat, Def6, Hmgcr, Pla2g5, Reln, Aasdhppt, Acaca, Nfe2, Rhoj, Pdcd1, Atf4, Top2b, Smpdl3b, Ifna2, F2r, Gjb5, Sptlc2, Tmem17, Rad21, Rassf3, Kirrel1, Sin3b, Cacna2d1, Uaca,
Mmp14, Smpd2, Sulf2, Hormad2, Ak2, Rap2c, Islr, Slc12a9, Msc, Tnfsf11, Tm9sf4, Mapk13, Ralbp1, Ammecr1, Pcyt1b, Nudt4, Tbc1d12, Tor1b, Vkorc1, Mcm6, Pigt, Phf19, Dact1, Slc7a11, Bbc3,
Ube2e2, Myo5a, Faf1, Cmya5, Wwox, Lrp11, Copz1, Tulp4, Ostm1, Dlgap1, Man1c1, Cpb1, Tle4, Dusp4, Cited2, Adora1, Slc15a1, Col18a1, Sh2d4b, Tmc7, Phyhipl, Lrrc28, Adcy4, Impg1, Fjx1,
Rps6ka5, Fasn, Shq1, Ccr7, Igfbp2, Adipor1, Ctcf, Bcl7b, Stk35, Tcerg1l, Pdk4, Tnni3k, Zw10, Brd8, Ddx47, Hspb8, Clstn2, Tpcn2, Cct3, Fbxo30, Cradd, Brip1, Foxn2, Odf1, Dusp11,
Ppp2cb, Nsmaf, Cabp1, Hcrtr2, Lif, Cdk9, Tbl1x, Asb13, Acvrl1, Lef1, Il17rd, Smarcb1, Adamts18, Ncoa7, Cdca7, Wif1, Ipmk, Ptgis, Gnb5, Adrb3, Bcor, Prom1, Folh1, Frat1, Psme4,
Il23a, Cpa4, Zic2, Nrarp, Ptpn12, Actn4, Abr, Svil, Samd7, Eef1d, Prkcb, Cdx4, Sppl3, Dppa3, Pou6f2, Glud1, Stoml1, Apbb1ip, Hook3, Polr2a, Crbn, Ppil1, Terf1, Nrp2, Cyb561d2,
Map3k3, Src, Lyst, Parp9, Ina, Ovol1, Tcf21, Bcl2l11, Nqo2, Bcar1, Gpnmb, Esx1, Slc18a1, Rcor1, Rgma, Egln3, Cd8a, Abcc12, Mgat5, Cdh12, Dnajc3, Fbxl2, Emp2, Rps13, Qtman,
Disc1, Cldn6, Nicn1, Cdh4, Pim2, Lman1, Ggh, Hes1, Ccm2, Bmp4, Ccna1, Lrrn1, Gabra1, Pcdhga7, Wdr7, Stat6, Ubap2, Snai1, Clic5, Npy1r, Nup107, Rad23b, Arrdc1, Six4, Psmf1,
Mrpl39, Myo6, Acbd4, Srgap2, Cxcr3, Gnb3, Ddit4, Spry4, Cd9, Sik2, Mrpl28, Tal2, Col13a1, Tead1, Dpm1, Adamts9, Dffa, Ncam1, Dusp14, Lefty1, Gab1, Stra8, Acads, Phlda3, Ifitm1,
Igf1r, Plxna1, Lrp10, Sorbs1, Cbfb, Nsd1, Smad1, Abhd5, Chka, Sall4, Sms, Ccs, Eefsec, Tle3, Sez6, Tacc2, Tm4sf1, Usp16, Nrg4, Abl1, Pum1, Zfp2, Gbp2b, Arhgap19, Cox6a1,
Cnot10, Slc9a9, Ep400, Pglyrp3, Tcn2, Immp2l, Gsta3, Rabac1, Gpx4, Twsg1, Clasp1, Snca, Eif4ebp2, Cldn3, Lancl1, Ralgds, Stk32a, Itga5, Zbtb24, Scpep1, Galk1, Kirrel3, Stard13, Ascc1, Psors1c2,
Cks1b, Crlf3, Dlst, Phf12, Polg2, Rem1, Cobl, Gpr158, Slc25a15, Fbxo27, Pycr2, Col14a1, Cort, Fancc, Dhx40, Spp2, Rarb, Pik3r4, Npr3, Bmp8a, Snx10, Fgfr1, Epb41l3, Egfl6, Akap7,
Dnase2b, Axin1, Samsn1, Epb41l4b, Gnal, Schip1, Trim44, Sash1, Pigl, Tpi1, Gtf2a1, Rpl23, C1qtnf3, Rbms2, Setdb1, Foxb1, Polr2e, Myl1, Mcm10, Bphl, Spred1, Hsf4, Trub2, Crtac1, Dact2,
Arhgef1, Gria3, Lgi2, Sec61a1, Sulf1, Trip6, Rabif, Lnpep, Alms1, Traf1, Rcl1, Syncrip, Slc2a3, Pkia, Rfx3, Camk1g, Pdcl2, Catsper3, Gli3, Syt7, Sdha, Jarid2, Cltc, Mapk14, Pdcd6ip,
Wbp2, Sars1, Zdhhc1, Coch, Aldh7a1, Cggbp1, Galnt2, Adcy5, Npl, F13b, Spry2, Mybl2, Chn2, Abca4, Tnpo3, Ptma, Dner, Sema3b, Slc35f2, Ifrd2, Nsg2, Syap1, Sdk1, Stim1, Lrfn2,
Marcks
